PTAFR (Homo sapiens): relations recorded in MSigDB transcription factor motif sets

PTAFR has its expression controlled by CEBPA; EBF2; FOXD1; MAZ; SPI1; TP53.